Gene list: 16862184-Table1
Species: Homo sapiens
Database: Harmonizome dataset GeneSigDB Published Gene Signatures
Study: PMID:16862184
Link: http://genesigdb.org/genesigdb/signaturedetail.jsp?signatureId=16862184-Table1
Set type: PubMedID
Association: gene-PubMedID associations by PubMedID of publication reporting gene signature
Measurement: association by data aggregation

Genes (16):
OAS3 CIRSR FEZ1 PNKP PBX1 TMEM107 NFS1 OSMR CALB1 NET1 ZBTB32 PHLDA2 KLF9 RGS6 ARHGDIG CHRNA10
